GO term: regulation of T cell differentiation
Species: Macaca mulatta
Database: Gene Ontology annotations
Description: Any process that modulates the frequency, rate or extent of T cell differentiation.
Identifier: GO:0045580
Synonyms: regulation of T lymphocyte differentiation; regulation of T-cell differentiation; regulation of T-lymphocyte differentiation
Parent terms: is a regulation of lymphocyte differentiation; is a regulation of T cell activation
Regulates: regulates T cell differentiation
Child terms with annotated genes: regulation of T cell differentiation in thymus (11); regulation of extrathymic T cell differentiation (1); regulation of memory T cell differentiation (5); negative regulation of T cell differentiation (29); positive regulation of T cell differentiation (55); regulation of cytotoxic T cell differentiation (2); regulation of gamma-delta T cell differentiation (3); regulation of regulatory T cell differentiation (19); regulation of alpha-beta T cell differentiation (40); regulation of pro-T cell differentiation (1)
Aspect: biological process
Evidence codes: IEA electronic annotation; ISS sequence or structural similarity

Genes annotated directly (1):
- CCR2 (C-C motif chemokine receptor 2): involved in, IEA; ISS

Genes annotated directly: involved in, IEA (5):
ABL1 BCL6 CRTAM PRELID1 TBX21

Further genes annotated to more specific terms (79):
AMBRA1 ANXA1 AP3B1 ASCL2 BMP4 BRD2 CBFB CD46 CD69 CLPTM1 CTLA4 DUSP10 EP300 FANCA FOXJ1 FOXN1 FOXO3 FOXP3 GATA3 GLI3 IFNB1 IFNL1 IHH IL18 IL2
IL23A IL27 IL36B IL4 IL4I1 IRF1 KAT5 KCNK18 KLHL25 LAG3 LOXL3 MALT1 MAMU-DRA MDK NCKAP1L NKAP NLRP3 NXPE3 OPA1 PCK1 PIK3R6 PRDM1 PRKCZ RAG1 RARA
RASGRP1 RC3H1 RC3H2 RHOA RHOH RUNX3 SART1 SHH SMAD7 SOCS1 SOCS5 SOX13 SOX4 STAT5A TAPBPL TGFB1 TMEM131L TNFSF9 TOX VNN1 VSIR XBP1 ZAP70 ZBTB1 ZBTB16
ZBTB7B ZC3H12A ZC3H8 ZMIZ1
